Gene set: GTEx Blood 20-29 vs 40-49
Species: Homo sapiens
Database: Enrichr library GTEx Aging Signatures 2021
Set type: genes differentially expressed between older and younger samples
Resource: https://gtexportal.org/

Up-regulated or higher (250):
LINC03040, SGCE, WNT10A, H1-3, HILPDA, SOWAHB, SDC1, MIR155HG, ZBTB32, CFAP263, S1PR2, GOLGA6L9, DIAPH3, RGS1, SLC12A8, MET, IGF1, CD69, PITX1, SPATA18, STAP2, QPRT, IGF2BP1, TNFSF11, OGDHL,
TP63, POF1B, CPA1, HMSD, APOC1, TOP2A, ALPK2, CCDC74A, DUSP4, HMX2, CREB3L1, EXO1, ITGB8-AS1, PAX9, PIGR, WT1, BFSP2, ZNF215, DEPDC1, PNLIP, MCOLN3, ERICH3, LOC101929759, MIPOL1, SLC41A2,
RNF183, CCL3, PBK, PURPL, NEU4, LINC01679, SLCO5A1, RGS20, SYCN, DST, DGKI, KCNN3, MACC1, BMAL2, FAM161A, YES1, PLD4, CENPI, GPR63, SIX4, NR4A1, LINC00200, TPBG, CRP, RTKN,
ACY3, CCDC141, ZC3HAV1L, GDA, CCDC198, LIF-AS2, CXCL9, CCDC8, CD70, CHAC1, KIF26B, LGALS14, ANKRD36, HEG1, GPX8, MUC13, KCNK1, TP73, LIF, KIF14, ALDH1L2, PRSS1, C12orf75, CCL22, SAA2,
TEDC2, ESCO2, CABLES1, DSG2, MSC, ASPM, DMD, TMEM200A, CNKSR3, DUSP5, PNLIPRP2, MTTP, ELFN1-AS1, UCHL1, ATF3, SLC39A14, USP18, FAM149A, KIF21A, LCA5, IKZF2, SLAMF7, SPATA3-AS1, MYO6, EDA2R,
LINC00511, WFDC2, TRPV3, PLEKHG7, TLR3, ETV4, CFAP57, TFAP2A, DNAI3, NPM2, PPP4R4, EGR1, GP2, MIR3142HG, EGR3, IFNG, PYCR1, RRN3P4, CD80, LOC107986898, SPP1, LINC01275, DEPDC1B, CADPS2, FBXO16,
LOC284191, IFNG-AS1, ITGB8, POLQ, CLDN14, PHLDA3, FEZ1, RASSF6, ENAM, CLIC6, LOC105371267, HOXB9, CCL25, CD83, CCL3L3, PEG10, HNF1B, NUGGC, FIGN, PRSS2, STC2, LGMN, SHROOM3, MUC12, RNF207,
EBI3, CCR8, RIMBP2, CPS1, GALNT18, LOC105374811, NLGN4Y, VCAM1, SOX9, TNFRSF13B, TNIP3, RND1, NR4A3, GATM, EGR2, PCDHGB3, BCL2L10, SLC16A9, NDFIP2, PIEZO2, CELA3B, FRK, ZYG11A, SAA4, LGALS17A,
KIAA0408, MACROD2, CDCP1, PPIC, KLK1, CTRB2, TNFSF9, MCOLN2, LIPH, CCL4L2, CPA4, GIPR, KCP, PHEX, STRA6, DUSP2, MAT1A, SHANK2, GPR15, IL4I1, FBXO17, PLA1A, PMAIP1, LAMP3, P3H2,
LINC00158, GSDME, CLNK, TSPAN12, BCL2L14, GPAT2, CFTR, RPL7P50, NEXMIF, FAM81A, TMEM178B, TEX9, LOC102724428, ZDBF2, MYO3B, B3GNT7, SNX25, MIR34AHG, SLC1A1, STEAP1, CPA2, CCL18, GLDC, LINC00996, SIX5

Down-regulated or lower (250):
NLRP12, LINC02908, PLIN5, TMIGD3, SLC26A8, VNN1, FGF13, SIRPB2, DEFA3, GPR42, NLRP6, CEACAM3, TRPV5, CRISPLD2, PHF24, MAFA-AS1, NFE4, RBP7, FPR1, CLEC4D, C3orf86P, CA1, LINC01270, TSPAN2, LIPN,
CYP1B1-AS1, TMEM92, LINC01271, FCAR, BPI, S100P, FCGR1BP, CEACAM8, MGAM2, MGAM, DAAM2, LOC105369203, GRB10, PLB1, CSF3R, SCAT8, BCL6, C3AR1, LINC02288, LINC02207, ROPN1L, RASGRP4, ARHGEF40, AMPH, FLT3,
CSTA, TLR4, LPCAT2, LOC100996318, SOFU1, ANKRD34B, FFAR3, ARAP3, ELANE, CLEC12A, CDA, CA4, ADAMTS2, CEACAM6, CFAP92, SIGLEC9, GAPT, LSMEM2, S100A8, RAB32, CTSG, CCNA1, HBD, IL1R2, TREM1,
HP, CYYR1, LRRN1, LOXHD1, CD163, IRAG1, CLEC1B, CD177, IL1R1, CSF2RA, LOC728488, DYSF, AZU1, MIR223HG, KREMEN1, ABHD12B, FCGR1A, TREML3P, KCNJ2-AS1, SLA, HBM, LILRA1, SERPINA1, REPS2, TGFA,
CNTNAP3, VSIG4, ALOX15B, ST6GALNAC3, TLR8, PRTN3, HAL, ORM1, PF4, MS4A6A, CMTM2, CRISP3, SLC5A9, RETN, LILRA2, MEIKIN, GCM1, ZDHHC19, S100A9, CCNJL, TNFAIP6, CEACAM4, RNASE2, PGLYRP1, LINC01736,
CASP5, LILRA6, PNPLA1, LOC100419170, FCN1, LOC105373780, S100A12, DAAM2-AS1, ADGRG3, RNF175, MMP8, ORM2, APOBEC3A, BMX, FOLR3, HOXA9, CLEC7A, MME, GPR27, DEFA4, LILRB3, VSTM1, OLFM4, ANXA3, WLS,
DHRS9, SDR42E1P5, CLDN9, KCNH7, CLEC4E, LOC100996442, KCNE1, KCNE3, CLEC12B, LINC02289, KCNJ2, FPR2, CHST13, LINC01506, LINC00671, HRH2, MEFV, NFAM1, ANKRD55, PCSK9, PROK2, LRRC4, NFE2, MANSC1, DACH1,
TLR5, LPP-AS2, LOC102723475, NTSR1, SLC22A4, PIRAT1, ARG1, TMEM272, FCGR3B, KLF14, NECAB2, STEAP4, RNF144B, LILRB2, ZNF467, C10orf105, SIRPB1, TP53I11, CXCR1, RNASE3, LILRA5, INHBB, P2RY13, PPBP, MMP25,
RPH3A, HBA1, AOAH-IT1, CEBPE, CD300LD, IGSF6, MCEMP1, B3GNT8, PEAK3, MINDY4B, AQP9, C5AR2, HBA2, RPSAP22, IL1RN, RNF182, SLC40A1, LINC01700, HPGD, TNFRSF10C, KRT23, TRPM6, PYGL, BTNL8, CXCR2,
TMEM45B, HBB, MTARC1, SULT1B1, BST1, PADI4, SECTM1, OLAH, PELATON, RGS18, CD300LF, ALPL, DNAAF11, PRDM5, IRAG1-AS1, CD93, RPS23P10, SLPI, IL18RAP, SIGLEC14, ACBD7, SLC11A1, TCN1, TAS2R40, SIRPD
